Organism: Homo sapiens
Source: DSigDB
Evidence: text mining of abstracts

Genes named with it (7):
- ARTN (artemin): PMID 24306276, 19422735, 19422735, 20698822, 23948599
- BCL2 (BCL2 apoptosis regulator): PMID 23877198, 20698822, 22968599, 23231395, 23739004
- BDNF-AS (BDNF antisense RNA): PMID 23877198, 22395135, 22395135, 19777340, 19422735, 20698822
- CYP2B6 (cytochrome P450 family 2 subfamily B member 6): PMID 20517174, 20517174, 22936314, 23089212, 23565891
- GCH1 (GTP cyclohydrolase 1): PMID 23076629, 20197696, 20948167, 20045397, 22527634, 20399390
- MAOA (monoamine oxidase A): PMID 19931627, 23059160, 21923198, 21075154, 21971008, 22465184
- MAOB (monoamine oxidase B): PMID 22287164, 20644207, 22124971, 22124971, 22124971, 21405131

Compound: selegiline
